# Limb scalp and skull defects

Organism: Homo sapiens
Source: Enrichr library Rare Diseases AutoRIF Gene Lists
Set type: genes associated with a disease
Resource: https://amp.pharm.mssm.edu/geneshot/

Genes (14):
- ALX4 (ALX homeobox 4)
- ARHGAP31 (Rho GTPase activating protein 31)
- BCR (BCR activator of RhoGEF and GTPase)
- DLL4 (delta like canonical Notch ligand 4)
- DOCK6 (dedicator of cytokinesis 6)
- EOGT (EGF domain specific O-linked N-acetylglucosamine transferase)
- HPGD (15-hydroxyprostaglandin dehydrogenase)
- MSC (musculin)
- MSX2 (msh homeobox 2)
- NODAL (nodal growth differentiation factor)
- NOTCH1 (notch receptor 1)
- RBPJ (recombination signal binding protein for immunoglobulin kappa J region)
- SLCO2A1 (solute carrier organic anion transporter family member 2A1)
- TRIO (trio Rho guanine nucleotide exchange factor)
